microRNA set: HNRNPAB
Species: Homo sapiens
Database: miEAA, miRTarBase mature

microRNAs (43):
hsa-miR-4723-5p hsa-miR-492 hsa-miR-149-5p hsa-miR-615-3p hsa-miR-1275 hsa-miR-548av-5p hsa-miR-7111-5p hsa-miR-3649 hsa-miR-3661 hsa-miR-4641 hsa-miR-7155-5p hsa-miR-8054 hsa-miR-548c-3p hsa-miR-4314 hsa-miR-144-3p hsa-miR-6870-5p hsa-miR-548k hsa-miR-181a-5p hsa-miR-4667-5p hsa-miR-193b-3p hsa-miR-545-5p hsa-miR-4690-3p hsa-miR-4490 hsa-miR-625-5p hsa-miR-200a-3p
hsa-miR-34a-3p hsa-miR-3144-5p hsa-miR-631 hsa-miR-8089 hsa-miR-4700-5p hsa-miR-652-3p hsa-miR-637 hsa-miR-1260a hsa-miR-5685 hsa-miR-141-3p hsa-miR-5010-5p hsa-miR-548n hsa-miR-5698 hsa-miR-4665-5p hsa-miR-504-5p hsa-miR-4282 hsa-miR-101-3p hsa-miR-4525
